Organism: Xenopus tropicalis
Source: Gene Ontology annotations
Aspect: biological process
Evidence codes: IBA biological aspect of ancestor

Genes annotated directly (2):
- cyp19a1 (cytochrome P450 family 19 subfamily A member 1): involved in, IBA
- LOC100494633: involved in, IBA

Further genes annotated to more specific terms (5):
- esr2 (estrogen receptor 2)
- gper1 (G protein-coupled estrogen receptor 1)
- nrip1 (nuclear receptor interacting protein 1)
- sstr1 (somatostatin receptor 1)
- sstr2 (somatostatin receptor 2)

GO term: response to estradiol
Any process that results in a change in state or activity of a cell or an organism (in terms of movement, secretion, enzyme production, gene expression, etc.) as a result of stimulus by estradiol, a C18 steroid hormone hydroxylated at C3 and C17 that acts as a potent estrogen.
Identifier: GO:0032355
Synonyms: response to E2 stimulus; response to estradiol stimulus
Parent terms: is a response to lipid; is a response to oxygen-containing compound
Child terms with annotated genes: cellular response to estradiol stimulus (5)
